# clathrin coat (GO:0030118)

Organism: Homo sapiens
Source: miEAA, GO Annotations indirect mature

microRNAs (83):
- hsa-miR-3159
- hsa-miR-6867-5p
- hsa-miR-6881-3p
- hsa-miR-4326
- hsa-miR-367-3p
- hsa-miR-3678-3p
- hsa-miR-124-3p
- hsa-miR-194-3p
- hsa-miR-544a
- hsa-miR-181b-2-3p
- hsa-miR-101-3p
- hsa-miR-485-3p
- hsa-miR-4999-3p
- hsa-miR-4455
- hsa-miR-142-3p
- hsa-miR-33a-3p
- hsa-miR-5693
- hsa-miR-6837-3p
- hsa-miR-6869-5p
- hsa-miR-181b-3p
- hsa-miR-4255
- hsa-miR-381-3p
- hsa-miR-6515-5p
- hsa-miR-377-3p
- hsa-miR-144-3p
- hsa-miR-34a-5p
- hsa-miR-330-3p
- hsa-miR-223-5p
- hsa-miR-92a-3p
- hsa-miR-877-3p
- hsa-miR-6891-3p
- hsa-miR-1914-3p
- hsa-miR-6758-3p
- hsa-miR-4420
- hsa-miR-106b-5p
- hsa-miR-6797-5p
- hsa-miR-4662a-3p
- hsa-miR-99a-3p
- hsa-miR-92b-3p
- hsa-miR-6072
- hsa-miR-653-3p
- hsa-miR-543
- hsa-miR-376a-5p
- hsa-miR-1273h-3p
- hsa-miR-487a-3p
- hsa-miR-3650
- hsa-miR-4503
- hsa-miR-503-5p
- hsa-miR-195-3p
- hsa-miR-675-3p
- hsa-miR-25-3p
- hsa-miR-484
- hsa-miR-1249-5p
- hsa-miR-382-5p
- hsa-miR-23b-3p
- hsa-miR-6073
- hsa-miR-6747-5p
- hsa-miR-615-3p
- hsa-miR-16-5p
- hsa-miR-1236-3p
- hsa-miR-139-5p
- hsa-miR-6738-5p
- hsa-miR-574-5p
- hsa-miR-6507-5p
- hsa-miR-363-3p
- hsa-miR-7111-3p
- hsa-miR-5194
- hsa-miR-362-3p
- hsa-miR-6782-5p
- hsa-let-7e-5p
- hsa-miR-329-3p
- hsa-miR-1-3p
- hsa-miR-32-5p
- hsa-miR-539-3p
- hsa-miR-4282
- hsa-miR-6780a-3p
- hsa-miR-7852-3p
- hsa-miR-155-5p
- hsa-miR-26b-5p
- hsa-miR-199a-5p
- hsa-miR-190a-5p
- hsa-miR-7847-3p
- hsa-miR-574-3p
